PD079268
Homo sapiens, Probes & Drugs

Targets (4):
- NPY1R (neuropeptide Y receptor Y1): biochemical pActivity 7.59
- NPY4R (neuropeptide Y receptor Y4): biochemical pActivity 5.62
- NPY2R (neuropeptide Y receptor Y2): biochemical pActivity 5.85
- NPY5R (neuropeptide Y receptor Y5): biochemical pActivity 5.15
